primary progressive multiple sclerosis
Danio rerio, Alliance of Genome Resources disease annotations

A multiple sclerosis that is characterized by steady worsening of neurologic functioning, without any distinct relapses or periods of remission. The rate of progression may vary over time, with occasional plateaus or temporary improvements, but the progression is continuous.

Identifier: DOID:0050784
Synonyms: PPMS; primary-progressive MS; progressive remittent multiple sclerosis
Parent terms: is a multiple sclerosis
Evidence codes: IEA electronic annotation

Associated genes (13):
- gc (GC vitamin D binding protein): marker via orthology, IEA based on GC (Hsa)
- grna (granulin a): marker via orthology, IEA based on GRN (Hsa) | implicated via orthology, IEA based on GRN (Hsa)
- grnb (granulin b): marker via orthology, IEA based on GRN (Hsa) | implicated via orthology, IEA based on GRN (Hsa)
- igfbp3 (insulin like growth factor binding protein 3): marker via orthology, IEA based on IGFBP3 (Hsa)
- il4r.1 (interleukin 4 receptor, tandem duplicate 1): implicated via orthology, IEA based on IL4R (Hsa)
- mhc2d8.45b1 (major histocompatibility complex class II d8.45b1): implicated via orthology, IEA based on HLA-DQB1 (Hsa), HLA-DRB1 (Hsa)
- mhc2dab (major histocompatibility complex class II DAB gene): implicated via orthology, IEA based on HLA-DQB1 (Hsa), HLA-DRB1 (Hsa)
- mhc2dbb (major histocompatibility complex class II DBB gene): implicated via orthology, IEA based on HLA-DQB1 (Hsa), HLA-DRB1 (Hsa)
- mhc2dcb (major histocompatibility complex class II DCB gene): implicated via orthology, IEA based on HLA-DQB1 (Hsa), HLA-DRB1 (Hsa)
- mhc2dgb (major histocompatibility complex class II DGB gene): implicated via orthology, IEA based on HLA-DQB1 (Hsa), HLA-DRB1 (Hsa)
- mmp9 (matrix metallopeptidase 9): marker via orthology, IEA based on MMP9 (Hsa)
- shha (sonic hedgehog signaling molecule a): marker via orthology, IEA based on SHH (Hsa)
- shhb (sonic hedgehog signaling molecule b): marker via orthology, IEA based on SHH (Hsa)
